SPDYA
Homo sapiens, miEAA, NPInter mature

microRNAs (36):
- hsa-miR-103b
- hsa-miR-1244
- hsa-miR-1298-5p
- hsa-miR-1323
- hsa-miR-136-3p
- hsa-miR-145-3p
- hsa-miR-199a-3p
- hsa-miR-199b-3p
- hsa-miR-20b-3p
- hsa-miR-299-3p
- hsa-miR-302a-3p
- hsa-miR-30b-3p
- hsa-miR-30d-3p
- hsa-miR-30e-3p
- hsa-miR-3147
- hsa-miR-376c-3p
- hsa-miR-410-3p
- hsa-miR-425-3p
- hsa-miR-4259
- hsa-miR-431-3p
- hsa-miR-486-3p
- hsa-miR-489-3p
- hsa-miR-507
- hsa-miR-514a-3p
- hsa-miR-514b-3p
- hsa-miR-548a-3p
- hsa-miR-548e-3p
- hsa-miR-548f-3p
- hsa-miR-548o-3p
- hsa-miR-548p
- hsa-miR-569
- hsa-miR-629-3p
- hsa-miR-635
- hsa-miR-659-3p
- hsa-miR-92a-1-5p
- hsa-miR-935
